decreased renal plasma flow rate
Rattus norvegicus, Rat Genome Database, Mammalian Phenotype annotations

less than the normal volume of plasma passing through the kidney per unit time

Identifier: MP:0005526
Synonyms: reduced renal plasma flow rate
Parent terms: is a abnormal renal plasma flow rate

Genes whose perturbation gives this phenotype (1):
- Lepr (leptin receptor): PMID:10901178
